Organism: Homo sapiens
Source: Harmonizome dataset HMDB Metabolites of Enzymes
Set type: metabolite
Association: protein-metabolite associations by manual literature curation
Measurement: association by literature curation

Genes (108):
AGK AKAP13 ARAF ARHGAP29 ARHGAP45 ARHGEF2 ARHGEF28 AWAT1 AWAT2 BRAF CDC42BPA CDC42BPB CDC42BPG CDIPT CDS1 CDS2 CEL CHPT1 CIT DAGLA DAGLB DEF8 DGAT1 DGAT2 DGAT2L6
DGKA DGKB DGKD DGKE DGKG DGKH DGKI DGKK DGKQ GAL3ST1 GMIP KSR1 KSR2 LIPC LIPE LIPF LIPG LPL MOGAT1 MOGAT2 MOGAT3 MYO9B PCYT1A PGS1 PITPNM1
PLCB1 PLCB2 PLCB3 PLCB4 PLCD1 PLCD3 PLCD4 PLCE1 PLCG1 PLCG2 PLCH1 PLCH2 PLCZ1 PLEKHM1 PLEKHM3 PLPP1 PLPP2 PLPP3 PNLIP PNLIPRP1 PNLIPRP2 PNLIPRP3 PNPLA2 PNPLA3 PNPLA4
PRKCA PRKCB PRKCD PRKCE PRKCG PRKCH PRKCI PRKCQ PRKCZ PRKD1 PRKD2 PRKD3 RAF1 RAPGEF2 RASGRP1 RASGRP2 RASGRP4 RASSF1 ROCK1 ROCK2 SGMS1 SGMS2 SLC27A1 STAC3 TNS2
TRPC3 TRPC6 TRPC7 UNC13A UNC13B UNC13C VAV2 VAV3

Set: DG(18:1n7/0:0/22:5n3)
Link: http://www.hmdb.ca/metabolites/HMDB56195
